# Cellular Response to Nerve Growth Factor Stimulus (GO:1990090)

Organism: Homo sapiens
Source: Enrichr library GO Biological Process 2026
Set type: genes annotated to a Gene Ontology biological process
Resource: http://www.geneontology.org/

Genes (23):
- NGF (nerve growth factor)
- MAPT (microtubule associated protein tau)
- WASF1 (WASP family member 1)
- NTF3 (neurotrophin 3)
- RAB35 (RAB35, member RAS oncogene family)
- NTF4 (neurotrophin 4)
- EHD1 (EH domain containing 1)
- RAP1A (RAP1A, member of RAS oncogene family)
- ACAP2 (ArfGAP with coiled-coil, ankyrin repeat and PH domains 2)
- MAGI2 (membrane associated guanylate kinase, WW and PDZ domain containing 2)
- NTRK3 (neurotrophic receptor tyrosine kinase 3)
- BDNF (brain derived neurotrophic factor)
- NTRK1 (neurotrophic receptor tyrosine kinase 1)
- SHOC2 (SHOC2 leucine rich repeat scaffold protein)
- AKT1 (AKT serine/threonine kinase 1)
- CIB1 (calcium and integrin binding 1)
- KIDINS220 (kinase D interacting substrate 220)
- SH3GL2 (SH3 domain containing GRB2 like 2, endophilin A1)
- TMEM108 (transmembrane protein 108)
- STMN2 (stathmin 2)
- RAPGEF1 (Rap guanine nucleotide exchange factor 1)
- NTRK2 (neurotrophic receptor tyrosine kinase 2)
- RAPGEF2 (Rap guanine nucleotide exchange factor 2)
